Organism: Caenorhabditis elegans
Source: Gene Ontology annotations
Aspect: cellular component
Evidence codes: IBA biological aspect of ancestor; IDA direct assay

Genes annotated directly (2):
- ced-12 (Cell death abnormality protein 12): part of, IDA PMID:11703940
- smcr-8 (Guanine nucleotide exchange protein smcr-8): part of, IBA

Further genes annotated to more specific terms (13):
- ccz-1 (Vacuolar fusion protein CCZ1 homolog)
- eif-2Balpha (Translation initiation factor eIF2B subunit alpha)
- eif-2Bbeta (Translation initiation factor eIF2B subunit beta)
- eif-2Bdelta (Translation initiation factor eIF2B subunit delta)
- eif-2Bepsilon (Translation initiation factor eIF2B subunit epsilon)
- eif-2Bgamma (Translation initiation factor eIF2B subunit gamma)
- lmtr-2 (Ragulator complex protein LAMTOR2 homolog)
- lmtr-3 (Late endosomal/lysosomal adaptor and MAPK and MTOR activator 5)
- lmtr-5 (Late endosomal/lysosomal adaptor and MAPK and MTOR activator 5)
- M01F1.9 (Arrestin_N domain-containing protein)
- R06F6.8
- sand-1 (Vacuolar fusion protein MON1 homolog)
- Y50D4A.4 (Mic1 domain-containing protein)

GO term: guanyl-nucleotide exchange factor complex
A protein complex that stimulates the exchange of guanyl nucleotides associated with a GTPase.
Identifier: GO:0032045
Parent terms: is a intracellular protein-containing complex
Child terms with annotated genes: eukaryotic translation initiation factor 2B complex (5); Ric1-Rgp1 guanyl-nucleotide exchange factor complex (2); Mon1-Ccz1 complex (3); Ragulator complex (3)
